Cell type: Fibroblast, Bladder
Species: Homo sapiens
Database: CellMarker 2.0
Cell Ontology: CL:0000057
Papers: Single-Cell Transcriptomic Map of the Human and Mouse Bladders. Journal of the American Society of Nephrology : JASN 2019 (PMID 31462402) | MP44-09 UNDERSTANDING PRUNE BELLY SYNDROME AT SINGLE CELL RESOLUTION. The Journal of urology 2021 (PMID 34346772)
Tissue: Bladder
Condition: normal

Marker genes (6):
- COL1A1 (collagen type I alpha 1 chain): experiment (PMID 31462402)
- COL1A2 (collagen type I alpha 2 chain): experiment (PMID 31462402)
- COL3A1 (collagen type III alpha 1 chain): experiment (PMID 31462402)
- DCN (decorin): review (PMID 34346772)
- PLA2G2A (phospholipase A2 group IIA): review (PMID 34346772)
- S100A4 (S100 calcium binding protein A4): experiment (PMID 31462402)
